Organism: Homo sapiens
Source: Orphanet rare diseases and associated genes

Associated genes (1):
- HLA-DRA (major histocompatibility complex, class II, DR alpha): major susceptibility factor, (not yet assessed)

Disease: Graham Little-Piccardi-Lassueur syndrome
A variant of lichen planopilaris characterized by the clinical triad of progressive cicatricial (scarring) alopecia of the scalp, follicular keratotic papules on glabrous skin, and variable alopecia of the axillae and groin.
Identifier: ORPHA:505
Parent terms: is a Rare cutaneous lichen planus; is a Alopecia
